GO term: L-methionine catabolic process
Species: Bos taurus
Database: Gene Ontology annotations
Description: The chemical reactions and pathways resulting in the breakdown of L-methionine.
Identifier: GO:0009087
Synonyms: methionine breakdown; methionine catabolism; methionine degradation
Parent terms: is a sulfur amino acid catabolic process; is a L-methionine metabolic process; is a amino acid catabolic process; is a proteinogenic amino acid catabolic process
Aspect: biological process
Evidence codes: ISS sequence or structural similarity

Genes annotated directly (1):
- MAT1A (methionine adenosyltransferase 1A): involved in, ISS
